Gene set: BL7986 (ABCD3)
Species: Homo sapiens
Database: Harmonizome dataset NURSA Protein Complexes
Set type: protein complex
Association: protein-protein complex associations by identification of protein in complex recovered using IP-MS
Measurement: protein complex by immuno-precipitation followed by mass spectrometry

Genes (65):
ACTBL2, ACTG1, ACTG2, C4B, CNTROB, CUL3, DDB1, DDX3Y, DLST, DNAH12, DNAH2, DSG1, DSP, DYNC1H1, DYNC1I2, DYNC1LI1, DYNLRB2, EEF1A1, EEF1A2, EEF1G, FLNA, HMOX1, HNRNPA1, HNRNPU, HSP90AA1,
HSP90AB1, HSPA1B, HSPA1L, HSPA2, HSPA5, HSPA6, HSPA8, HSPB1, IARS1, INTS6, KIF20A, LDHA, LMNA, MARK2, MATR3, MTCL1, NCAPH2, NPM1, PHGDH, POLDIP3, PPP2CB, RAB14, RAB33B, RUVBL2, RYR1,
SFPQ, SMC2, SMC4, TMPO, TOP2A, TSPYL1, TUBA1C, TUBA3E, TUBA4A, TUBB, TUBB2A, TUBB4B, TUBB6, VIM, ZC3H11A
